Organism: Rattus norvegicus
Source: Gene Ontology annotations
Aspect: biological process
Evidence codes: IBA biological aspect of ancestor; ISO sequence orthology

Genes annotated directly (3):
- Rcl1 (RNA terminal phosphate cyclase-like 1): acts upstream of or within, ISO
- Fcf1 (Fcf1 rRNA-processing protein): acts upstream of or within, ISO
- Utp23 (UTP23, small subunit processome component): acts upstream of or within, ISO

Genes annotated directly: involved in, IBA (6):
- Utp18 (UTP18 small subunit processome component)
- Nop9 (NOP9 nucleolar protein)
- Utp20 (UTP20 small subunit processome component)
- Pdcd11 (programmed cell death 11)
- Tbl3 (transducin (beta)-like 3)
- Abt1 (activator of basal transcription 1)

GO term: endonucleolytic cleavage in 5'-ETS of tricistronic rRNA transcript (SSU-rRNA, 5.8S rRNA, LSU-rRNA)
Endonucleolytic cleavage within the 5'-External Transcribed Spacer (ETS) of a tricistronic rRNA transcript that contains the Small Subunit (SSU) rRNA, the 5.8S rRNA, and the Large Subunit (LSU) rRNA in that order from 5' to 3' along the primary transcript. Endonucleolytic cleavage within the 5'-ETS of the pre-RNA is conserved as one of the early steps of rRNA processing in all eukaryotes, but the specific position of cleavage is variable.
Identifier: GO:0000480
Parent terms: is a endonucleolytic cleavage of tricistronic rRNA transcript (SSU-rRNA, 5.8S rRNA, LSU-rRNA); part of maturation of SSU-rRNA from tricistronic rRNA transcript (SSU-rRNA, 5.8S rRNA, LSU-rRNA)
